# GUCY1B3

Organism: Homo sapiens
Source: miEAA, NPInter mature

microRNAs (87):
- hsa-miR-10a-3p
- hsa-miR-10b-3p
- hsa-miR-1183
- hsa-miR-1208
- hsa-miR-124-3p
- hsa-miR-126-3p
- hsa-miR-1284
- hsa-miR-1299
- hsa-miR-1303
- hsa-miR-130a-3p
- hsa-miR-130b-3p
- hsa-miR-141-3p
- hsa-miR-145-3p
- hsa-miR-186-3p
- hsa-miR-190a-5p
- hsa-miR-190b-5p
- hsa-miR-1972
- hsa-miR-200a-3p
- hsa-miR-200b-3p
- hsa-miR-200c-3p
- hsa-miR-203a-3p
- hsa-miR-217-5p
- hsa-miR-218-1-3p
- hsa-miR-23a-3p
- hsa-miR-23b-3p
- hsa-miR-28-3p
- hsa-miR-299-3p
- hsa-miR-300
- hsa-miR-302c-3p
- hsa-miR-30a-3p
- hsa-miR-30b-3p
- hsa-miR-30c-1-3p
- hsa-miR-30d-3p
- hsa-miR-30e-3p
- hsa-miR-3138
- hsa-miR-3143
- hsa-miR-3148
- hsa-miR-3154
- hsa-miR-3155a
- hsa-miR-3190-5p
- hsa-miR-32-3p
- hsa-miR-3201
- hsa-miR-323a-3p
- hsa-miR-337-3p
- hsa-miR-338-3p
- hsa-miR-34b-3p
- hsa-miR-374a-3p
- hsa-miR-374b-3p
- hsa-miR-379-3p
- hsa-miR-381-3p
- hsa-miR-4254
- hsa-miR-4263
- hsa-miR-4282
- hsa-miR-429
- hsa-miR-4300
- hsa-miR-4314
- hsa-miR-4328
- hsa-miR-455-3p
- hsa-miR-466
- hsa-miR-484
- hsa-miR-490-3p
- hsa-miR-493-3p
- hsa-miR-498-5p
- hsa-miR-506-3p
- hsa-miR-512-3p
- hsa-miR-513a-3p
- hsa-miR-543
- hsa-miR-548a-5p
- hsa-miR-548b-3p
- hsa-miR-548c-3p
- hsa-miR-548d-3p
- hsa-miR-548h-5p
- hsa-miR-548i
- hsa-miR-548j-5p
- hsa-miR-548m
- hsa-miR-548o-3p
- hsa-miR-548s
- hsa-miR-548w
- hsa-miR-556-3p
- hsa-miR-559
- hsa-miR-576-3p
- hsa-miR-579-3p
- hsa-miR-600
- hsa-miR-616-3p
- hsa-miR-628-3p
- hsa-miR-920
- hsa-miR-93-3p
